Organism: Xenopus laevis
Source: Alliance of Genome Resources disease annotations
Evidence codes: IEA electronic annotation

Associated genes (1):
- cybc1.L (cytochrome b-245 chaperone 1 L homeolog): implicated via orthology, IEA based on CYBC1 (Hsa)

Disease: autosomal recessive chronic granulomatous disease 5
A chronic granulomatous disease characterized by autosomal recessive inheritance that has material basis in mutation in the CYBC1 gene on chromosome 17q25.
Identifier: DOID:0070368
Synonyms: CGD5; chronic granulomatous disease due to CYBC1 deficiency
Parent terms: is a autosomal recessive disease; is a chronic granulomatous disease
